Organism: Rattus norvegicus
Source: Rat Genome Database disease ontology annotations
Evidence codes: ISO sequence orthology; ISS sequence or structural similarity

Genes annotated directly (2):
- Clcn1 (chloride voltage-gated channel 1): ISO from ClinVar
- Scn4a (sodium voltage-gated channel alpha subunit 4): ISO from OMIM; ISO from ClinVar PMID:10200418; ISO PMID:12933953; 4 more

Disease: hyperkalemic periodic paralysis
An autosomal dominant familial disorder which presents in infancy or childhood and is characterized by episodes of weakness associated with hyperkalemia. During attacks, muscles of the lower extremities are initially affected, followed by the lower trunk and arms. Episodes last from 15-60 minutes and typically occur after a period of rest following exercise. A defect in skeletal muscle sodium channels has been identified as the cause of this condition. Normokalemic periodic paralysis is a closely related disorder marked by a lack of alterations in potassium levels during attacks of weakness. (Adams et al., Principles of Neurology, 6th ed, p1481)
Identifier: DOID:14451
Synonyms: adynamia episodica hereditaria; Adynamia Episodica Hereditaria with or without Myotonia; Familial Hyperkalemic Periodic Paralysis; Gamstorp Disease; Gamstorp Episodic Adynamy; HYPERKALEMIC PERIODIC PARALYSIS TYPE 1
Parent terms: is a familial periodic paralysis
